Organism: Gallus gallus
Source: Gene Ontology annotations
Aspect: molecular function
Evidence codes: IBA biological aspect of ancestor; IEA electronic annotation

Genes annotated directly (4):
- ITGA4 (integrin subunit alpha 4): contributes to, IEA
- ITGAV (integrin subunit alpha V): contributes to, IEA
- ITGB1 (integrin subunit beta 1): contributes to, IBA; IEA
- ITGB3 (integrin subunit beta 3): contributes to, IEA

GO term: C-X3-C chemokine binding
Binding to a C-X3-C chemokine; C-X3-C chemokines have three amino acids between the first two cysteines of the characteristic four-cysteine motif.
Identifier: GO:0019960
Parent terms: is a chemokine binding
